Organism: Xenopus tropicalis
Source: Alliance of Genome Resources disease annotations
Evidence codes: IEA electronic annotation

Associated genes (1):
- fars2 (phenylalanyl-tRNA synthetase 2, mitochondrial): implicated via orthology, IEA based on FARS2 (Hsa), PheRS-m (Dme)

Further genes annotated to more specific terms (127):
- cnpy3 (canopy FGF signaling regulator 3)
- 42sp50 (Elongation factor 1 alpha)
- idh3g (isocitrate dehydrogenase (NAD(+)) 3 gamma)
- mdh1 (malate dehydrogenase 1)
- fgf6l (fibroblast growth factor 6 like)
- wwox (WW domain containing oxidoreductase)
- ufsp2 (UFM1-specific peptidase 2)
- gabbr2 (gamma-aminobutyric acid (GABA) B receptor, 2)
- fgf6 (fibroblast growth factor 6)
- kcnq2 (potassium channel, voltage gated KQT-like subfamily Q, member 2)
- fgf7 (fibroblast growth factor 7)
- mdh2 (malate dehydrogenase 2)
- scn3a (sodium channel, voltage gated, type III alpha subunit)
- cdk8 (cyclin-dependent kinase 8)
- got2 (glutamic-oxaloacetic transaminase 2)
- atp1a2 (ATPase, Na+/K+ transporting, alpha 2 polypeptide)
- hcn1 (hyperpolarization activated cyclic nucleotide gated potassium channel 1)
- cux2 (cut like homeobox 2)
- rars2 (arginyl-tRNA synthetase 2, mitochondrial)
- trak2 (trafficking protein, kinesin binding 2)
- tbc1d24 (TBC1 domain family member 24)
- gabrb3 (gamma-aminobutyric acid (GABA) A receptor, beta 3)
- gad1 (glutamate decarboxylase 1)
- gabra1 (gamma-aminobutyric acid (GABA) A receptor, alpha 1)
- fgf4 (fibroblast growth factor 4 (heparin secretory transforming protein 1, Kaposi sarcoma oncogene))
- cdkl5 (cyclin dependent kinase like 5)
- dalrd3 (DALR anticodon binding domain containing 3)
- arv1 (ARV1 homolog, fatty acid homeostasis modulator)
- hap1 (huntingtin-associated protein 1)
- pigp (phosphatidylinositol glycan anchor biosynthesis class P)
- necap1 (NECAP endocytosis associated 1)
- dnm3 (dynamin 3)
- ugdh (UDP-glucose 6-dehydrogenase)
- frrs1l (ferric-chelate reductase 1-like)
- actl6b (actin like 6B)
- fgf5 (fibroblast growth factor 5)
- scn8a (sodium channel, voltage gated, type VIII alpha subunit)
- dennd5a (DENN/MADD domain containing 5A)
- gabrg2 (gamma-aminobutyric acid (GABA) A receptor, gamma 2)
- kcnt2 (potassium channel, sodium activated subfamily T, member 2)
- kcnq3 (potassium voltage-gated channel subfamily Q member 3)
- ddrgk1 (DDRGK domain containing 1)
- LOC116411669 (trafficking kinesin-binding protein 1-like)
- rhobtb1 (Rho related BTB domain containing 1)
- eef1a1 (eukaryotic translation elongation factor 1 alpha 1)
- stxbp2 (syntaxin binding protein 2)
- sik1 (salt inducible kinase 1)
- ugp2 (UDP-glucose pyrophosphorylase 2)
- pigq (phosphatidylinositol glycan anchor biosynthesis class Q)
- trak1 (trafficking protein, kinesin binding 1)
- slc13a5 (solute carrier family 13 member 5)
- cacna1a (calcium channel, voltage-dependent, P/Q type, alpha 1A subunit)
- fgf13 (fibroblast growth factor 13)
- kcnq5 (potassium channel, voltage gated KQT-like subfamily Q, member 5)
- rhobtb2 (Rho related BTB domain containing 2)
- hnrnpu (heterogeneous nuclear ribonucleoprotein U (scaffold attachment factor A))
- idh3a (isocitrate dehydrogenase (NAD(+)) 3 alpha)
- fgf10 (fibroblast growth factor 10)
- kcnt1 (potassium channel, sodium activated subfamily T, member 1)
- fgf20 (fibroblast growth factor 20)
- scn1a (sodium channel, voltage gated, type I alpha subunit)
- gls2 (glutaminase 2)
- dnm2 (dynamin 2)
- arx (aristaless related homeobox)
- slc25a22 (solute carrier family 25 (mitochondrial carrier: glutamate), member 22)
- LOC100496635 (excitatory amino acid transporter 2)
- cad (carbamoyl-phosphate synthetase 2, aspartate transcarbamylase, and dihydroorotase)
- pars2 (prolyl-tRNA synthetase 2, mitochondria)
- uba5 (ubiquitin like modifier activating enzyme 5)
- eef1a1o (eukaryotic translation elongation factor 1 alpha 1, oocyte form)
- pigb (phosphatidylinositol glycan anchor biosynthesis class B)
- slc12a5 (solute carrier family 12 member 5)
- stxbp1 (syntaxin binding protein 1)
- kcna2 (potassium channel, voltage gated shaker related subfamily A, member 2)
- fgf3 (fibroblast growth factor 3)
- LOC116408406 (rho-related BTB domain-containing protein 2-like)
- neurod2 (neuronal differentiation 2)
- scn1b (sodium channel, voltage gated, type I beta subunit)
- gabra2 (gamma-aminobutyric acid (GABA) A receptor, alpha 2)
- fgf14 (fibroblast growth factor 14)
- cdk19 (cyclin-dependent kinase 19)
- guf1 (GTP binding elongation factor GUF1)
- gls (glutaminase)
- pacs2 (phosphofurin acidic cluster sorting protein 2)
- smc1a (structural maintenance of chromosomes 1A)
- grin2b (glutamate receptor, ionotropic, N-methyl D-aspartate 2B)
- fgf9 (fibroblast growth factor 9)
- st3gal3 (ST3 beta-galactoside alpha-2,3-sialyltransferase 3)
- adam22 (ADAM metallopeptidase domain 22)
- aars1 (alanyl-tRNA synthetase 1)
- ywhag (tyrosine 3-monooxygenase/tryptophan 5-monooxygenase activation protein gamma)
- gabra5 (gamma-aminobutyric acid (GABA) A receptor, alpha 5)
- alg13l (ALG13, UDP-N-acetylglucosaminyltransferase subunit-like)
- fgf12 (fibroblast growth factor 12)
- plcb1 (phospholipase C beta 1)
- phactr1 (phosphatase and actin regulator 1)
- scn4a (sodium channel, voltage gated, type IV alpha subunit)
- dnm1 (dynamin 1)
- cacna1e (calcium channel, voltage-dependent, R type, alpha 1E subunit)
- scn5a (sodium channel, voltage gated, type V alpha subunit)
- slc25a12 (solute carrier family 25 member 12)
- rnf13 (ring finger protein 13)
- fgf22 (fibroblast growth factor 22)
- cyfip2 (cytoplasmic FMR1 interacting protein 2)
- cdk5rap3 (CDK5 regulatory subunit associated protein 3)
- gabrb1 (gamma-aminobutyric acid (GABA) A receptor, beta 1)
- dock7 (dedicator of cytokinesis 7)
- ap3b2 (adaptor related protein complex 3 subunit beta 2)
- itpa (inosine triphosphatase)
- synj1 (synaptojanin 1)
- piga (phosphatidylinositol glycan anchor biosynthesis class A)
- cplx1 (complexin 1)
- gnao1 (G protein subunit alpha o1)
- eef1a2 (eukaryotic translation elongation factor 1 alpha 2)
- idh3b (isocitrate dehydrogenase (NAD(+)) 3 beta)
- grin2d (glutamate receptor, ionotropic, N-methyl D-aspartate 2D)
- sptan1 (spectrin, alpha, non-erythrocytic 1)
- kcnb1 (potassium channel, voltage gated Shab related subfamily B, member 1)
- kcnq4 (potassium channel, voltage gated KQT-like subfamily Q, member 4)
- fgf16 (fibroblast growth factor 16)
- scn2a (sodium channel, voltage gated, type II alpha subunit)
- dmxl2 (Dmx-like 2)
- slc35a2 (solute carrier family 35 member A2)
- arhgef9 (Cdc42 guanine nucleotide exchange factor 9)
- pnkp (polynucleotide kinase 3'-phosphatase)
- slc1a2 (solute carrier family 1 member 2)
- ntrk2 (neurotrophic receptor tyrosine kinase 2)

Disease: neonatal period electroclinical syndrome
An electroclinical syndrome with onset in the neonatal period less than 44 weeks of gestational age.
Identifier: DOID:0050702
Parent terms: is a electroclinical syndrome
Child terms with annotated genes: early infantile epileptic encephalopathy (126); benign neonatal seizures (3); early myoclonic encephalopathy (1)
